Disease: Brachydactyly-syndactyly, Zhao type
Species: Homo sapiens
Database: Orphanet rare diseases and associated genes
Description: Brachydactyly-syndactyly, Zhao type is a recently described syndrome associating a brachydactyly type A4 (short middle phalanges of the 2nd and 5th fingers and absence of middle phalanges of the 2nd to 5th toes) and a syndactyly of the 2nd and 3rd toes. Metacarpals and metatarsals anomalies are common.
Identifier: ORPHA:93409
Parent terms: is a Syndrome with limb duplication, polydactyly, syndactyly, and/or hyperphalangy

Associated genes (1):
- HOXD13 (homeobox D13): disease-causing germline mutation(s), PMID:17236141
